metal ion binding
Candida albicans SC5314, Gene Ontology annotations

Binding to a metal ion.

Identifier: GO:0046872
Synonyms: metal binding
Parent terms: is a cation binding
Child terms with annotated genes: magnesium ion binding (47); calcium ion binding (14); alkali metal ion binding (1); transition metal ion binding (270)
Aspect: molecular function
Further genes annotated only to more specific terms: 321
Evidence codes: IBA biological aspect of ancestor; IEA electronic annotation

Genes annotated directly (2):
- CAALFM_C700150WA (ribulose-phosphate 3-epimerase): enables, IBA
- CAALFM_C114090WA (uncharacterized protein): enables, IBA

Genes annotated directly: enables, IEA (51):
AGE2, AGT1, ATX1, AXL1, CAALFM_C104990CA, CAALFM_C111280WA, CAALFM_C114170WA, CAALFM_C200280CA, CAALFM_C201680CA, CAALFM_C203140CA, CAALFM_C206490WA, CAALFM_C300310CA, CAALFM_C301520CA, CAALFM_C301850WA, CAALFM_C301900CA, CAALFM_C302410CA, CAALFM_C302670WA, CAALFM_C306040WA, CAALFM_C500280CA, CAALFM_C500800CA, CAALFM_C502820CA, CAALFM_C504530WA, CAALFM_C604470CA, CAALFM_CR03310CA, CAALFM_CR09750CA,
CAR1, CCC2, CCS1, COR1, CYM1, EXO1, FAB1, GBU1, GLO1, HEM2, HIS4, MAS1, MAS2, PEP7, PEX2, QCR2, RAD16, SDD3, SOD1, SOD2, SOD3, STE23, TRY2, VPS27, YTH1,
ZSF1
